# intramolecular phosphotransferase activity

Organism: Rattus norvegicus
Source: Gene Ontology annotations
Aspect: molecular function
Evidence codes: IEA electronic annotation; ISO sequence orthology

Catalysis of the transfer of a phosphate group from one position to another within a single molecule.

Genes annotated directly: enables, IEA (7):
Bpgm, Pgam1, Pgam2, Pgm1, Pgm2, Pgm2l1, Pgm3

Shown not to apply (1):
- Pgm5 (phosphoglucomutase 5): enables, ISO

Further genes annotated to more specific terms (2):
- Pmm1 (phosphomannomutase 1)
- Pmm2 (phosphomannomutase 2)

Identifier: GO:0016868
Synonyms: intramolecular transferase activity, phosphotransferases; phosphomutase activity; phosphotransferase activity, with regeneration of donors, apparently catalyzing intramolecular transfers
Parent terms: is a intramolecular transferase activity
Child terms with annotated genes: bisphosphoglycerate mutase activity (3); phosphoacetylglucosamine mutase activity (1); phosphoglucomutase activity (3); phosphomannomutase activity (2); phosphoglycerate mutase activity (3); phosphopentomutase activity (1)
